Structure: ABalappppaap
Species: Caenorhabditis elegans
Database: WormBase anatomy annotations
Description: embryonic cell
Identifier: WBbt:0006295
Parent terms: is a apoptotic cell; is a embryonic cell

Genes expressed here (3):
- egl-18 (Putative transcription factor egl-18): WBPaper00004833
- elt-6 (Transcription factor elt-6): WBPaper00004833
- hcp-3 (Histone H3-like centromeric protein hcp-3): uncertain, WBPaper00005281
